# mmu-miR-669h-3p

Organism: Mus musculus
Source: DIANA-TarBase v9

Targets supported by HITS-CLIP (2):
- Nid1 (nidogen 1)
- Tigit (T cell immunoreceptor with Ig and ITIM domains)
